Organism: Candida albicans SC5314
Source: Gene Ontology annotations
Aspect: biological process
Evidence codes: IBA biological aspect of ancestor; IDA direct assay; IEP expression pattern; IGI genetic interaction; IMP mutant phenotype

Genes annotated directly (4):
- CLB2 (B-type cyclin): acts upstream of or within, IMP PMID:15888543; IDA PMID:20639412
- CLB4 (B-type cyclin): acts upstream of or within, IMP PMID:15888543
- SOL1 (Sol1p): acts upstream of or within, IGI with SGD:S000004069 PMID:15814839
- UBI4 (ubiquitin): acts upstream of or within, IEP PMID:40397362

Genes annotated directly: involved in, IBA (5):
CAALFM_C702780WA CKS1 GLC7 RIM15 SAL6

Further genes annotated to more specific terms (78):
AHR1, BFA1, BMH1, BUB1, BUB2, BUB3, CAALFM_C105370CA, CAALFM_C106420CA, CAALFM_C112430WA, CAALFM_C112660WA, CAALFM_C207530CA, CAALFM_C208380CA, CAALFM_C402700WA, CAALFM_C405220CA, CAALFM_C405340WA, CAALFM_C600260WA, CAALFM_C600540WA, CAALFM_C600770CA, CAALFM_C604120CA, CAALFM_C703480WA, CAALFM_CR10610CA, CCN1, CDC14, CDC23, CDC27,
CDC28, CDC4, CDC45, CDC5, CDC55, CDC6, CDC7, CDH1, CLN3, CMK2, CSC25, DBF2, DDC1, DUN1, FRK1, GCN1, GCN2, GIN1, GIN4, GLE2, HMO1, HOG1, HTA1, IPL1, KAR9,
KIN3, MAD2, MEC1, MEC3, MFALPHA, MIH1, MPS1, MRE11, ORC1, PHO85, PPH21, RAD50, RAD53, RCK2, RFC2, RTS1, SDS22, SDS24, SFP1, SGO1, SHA3, SKY1, SSK1, SWE1, TEL1,
TOR1, UBC4, ZDS1

GO term: regulation of mitotic cell cycle
Any process that modulates the rate or extent of progress through the mitotic cell cycle.
Identifier: GO:0007346
Synonyms: mitotic cell cycle modulation; mitotic cell cycle regulation; modulation of mitotic cell cycle progression; regulation of mitotic cell cycle progression; regulation of progression through mitotic cell cycle
Parent terms: is a regulation of cell cycle
Regulates: regulates mitotic cell cycle
Child terms with annotated genes: regulation of mitotic nuclear division (23); negative regulation of mitotic cell cycle (57); positive regulation of mitotic cell cycle (29); regulation of cell cycle switching, mitotic to meiotic cell cycle (3); regulation of mitotic cell cycle phase transition (69); regulation of mitotic cell cycle DNA replication (4); regulation of mitotic spindle checkpoint (4)
